Hydrogenophaga pseudoflava: curated Gene Ontology annotations
Source: UniProt-GOA
Evidence codes: IDA direct assay

anaerobic carbon-monoxide dehydrogenase activity (molecular function, GO:0043885)
- cutM (Carbon monoxide dehydrogenase medium chain): enables, IDA PMID:10482497
